Bone U2-OS BTO:0001938 U2OS R2
Homo sapiens, Enrichr library ProteomicsDB 2020

Set type: proteins with high abundance in a cell line or tissue by mass spectrometry
Resource: https://www.proteomicsdb.org/

Genes (318):
PPP2R3A, H1-1, RPL26, PIAS4, PAM, RPL27A, KCTD14, H1-0, GPAM, LASP1, SPCS1, EIF2S1, CALB2, ACTR1A, KATNAL2, PLEKHG3, ZBTB10, RPL35, MOCS2, SMG8, PPP1CA, RPL14, CYRIB, AHDC1, MAGOH,
SDC2, TIMM17A, RING1, PHF21A, RPF1, DMAC2L, TTL, RGL2, KLC2, TWF1, SLC12A4, PHF12, BAIAP2, MYBL2, DERL1, WDR77, C8orf82, ARF6, CAPN2, FAHD2A, IBA57, TNS1, PPP1R13L, PDLIM3, HSP90AA4P,
DNAJB2, TOMM40, ALYREF, CKS1B, ATP5PB, DUSP12, PALLD, PCGF3, TRAF6, LARP6, NME6, MBOAT7, SREBF2, RPS15A, SMURF2, TUFT1, ABI1, RABIF, PDLIM4, CDC42EP1, POLI, SLC5A3, CRNKL1, FAAP100, MMP14,
AGO3, TTC21B, IFT140, CCT3, BOP1, CLTC, FBXO3, BRPF1, EBP, RNF168, MPST, NF2, MRC2, CLTA, ABLIM1, UAP1, RPS13, PTOV1, HDAC2, SNX24, SPG21, RAB34, HEXIM1, SENP6, SEC61B,
RPL8, RPS14, C11orf68, RPS27, APBB1, CRYAB, RABGGTB, CAV2, RBFOX2, RPS9, SMYD2, SNRPD3, ITGB8, XYLB, PATZ1, SPC24, TTPAL, PEX16, TCP11L1, ESPL1, NDEL1, MAP3K2, HNRNPL, CNN3, C6orf89,
IFT122, PLXNA2, TARS1, TMEM167A, ARF4, GABARAPL1, TPCN1, GTPBP8, RPS28, CYTH3, CKS2, PTK2, U2AF1, GBA2, FKBP2, NTAQ1, CARS1, RPS11, NOCT, SQLE, FRG1, SACK1G, MANSC1, IER3IP1, CNIH4,
PABPN1, RPL13, RBM14, FADS3, RPS6, ARHGEF17, MCM8, CSPP1, UBE2K, DDX1, PDYN, CEP78, HJURP, TMEM70, SELENOM, SV2A, BCOR, FHL3, IL18, LYST, RAP2C, FCER1G, SOX9, ARHGEF40, MTMR2,
IQGAP3, HSPB8, XRCC3, SRSF7, EVI5, MAGEA4, VPS26A, SLC30A7, EMC3, MAGEB2, RPL19, STEAP3, NUP43, LIN9, RAD51C, RCN3, WDSUB1, PLEC, DDAH2, AXL, TNRC6C, H2AC21, REST, MGAT2, TMEM43,
SERPINH1, DTNB, GTF2IRD1, YIF1A, PPP1CC, CLIC4, PSPH, KDM6A, PSMB4, STARD13, PDCD2, TOM1, MGRN1, EXT2, RPL12, CCT8, SFXN1, SFXN3, C1orf52, ADAT1, SYNPO, FBXL18, UBE2V1, PDIA6, ARHGAP39,
TSN, CAPZA1, WBP2, CPA4, TUBA1C, TBX3, RPL36, DNM1, PANK3, MOB1A, RPS25, PDLIM7, ABHD14B, LCMT1, SUPT7L, USP40, APOBEC3B, COL1A1, COMMD8, RC3H1, RIN1, TNRC18, COX20, SKP2, CBFA2T2,
LATS1, YIF1B, TRERF1, TMEM50A, MEA1, C19orf25, SIK2, CDK1, MAT2A, VCP, RPL15, EPC1, STAU1, GNA11, CHML, CDC45, TWNK, RAB10, KIAA0930, TRAM1, PRAME, FBLL1, NNMT, HNRNPH3, BRPF3,
MBTD1, SAV1, PLD1, ZBTB2, FSD1, MAGEC1, RTN4, RMDN2, FLNC, ARVCF, CASZ1, DHX57, DGAT1, BARD1, GSTT1, NSMAF, TSPYL5, SAC3D1, PCLO, RPS27L, MBOAT2, NONO, TYMS, REEP4, DAGLB,
DHRS2, KRT75, RPTOR, CUL7, EIF3F, RUFY2, SLC30A1, CADM4, SNX14, UBXN2A, GEMIN7, PSMC6, MYG1, GGCX, TAB2, ACTN1, ASXL2, TRIM11
